Relations of Homo sapiens ACTR5 in MSigDB transcription factor motif sets, through Pathway Commons

ACTR5 has its expression controlled by SP1.